GO term: deaminated glutathione amidase activity
Species: Homo sapiens
Database: Gene Ontology annotations
Description: Catalysis of the reaction: N-(4-oxoglutarate)-L-cysteinylglycine + H2O = 2-oxoglutarate + L-cysteinylglycine.
Identifier: GO:0110050
Parent terms: is a hydrolase activity, acting on carbon-nitrogen (but not peptide) bonds, in linear amides
Aspect: molecular function
Evidence codes: IEA electronic annotation; IMP mutant phenotype; ISS sequence or structural similarity

Genes annotated directly (1):
- NIT1 (nitrilase 1): enables, IMP PMID:38430071; IEA; ISS PMID:9671749
